Organism: Homo sapiens
Source: Enrichr library ProteomicsDB 2020
Set type: proteins with high abundance in a cell line or tissue by mass spectrometry
Resource: https://www.proteomicsdb.org/

Genes (703):
A1BG, ABCC4, ABHD16A, ABHD5, ABI1, ABLIM3, ACAP2, ACOX1, ACSS1, ACSS2, ACTR1B, ACTR3, ADAM10, ADAT1, ADCY6, ADD1, ADD3, AGA, AGO1, AGPAT1, AHCYL2, AHDC1, AIF1, AK3, ALDH16A1,
ALDH3B1, ALOX12, AMPD2, ANAPC16, ANGPT1, ANKMY2, ANO10, ANO6, AP5S1, APAF1, APBA2, APLP2, APOA1, APOBR, APOC3, APOH, APPL2, ARAP1, ARB2A, ARHGAP10, ARHGAP39, ARHGAP45, ARHGAP6, ARHGEF1, ARHGEF18,
ARHGEF6, ARL15, ARL6IP1, ARL6IP5, ARPC2, ARRB1, ARRB2, ASAP1, ASAP2, ATE1, ATG12, ATG4C, ATL1, ATP11B, ATP2A3, ATP6V0D1, ATP6V1G1, ATP8A1, ATP9B, AZGP1, AZU1, BANK1, BARD1, BCAP29, BCOR,
BCR, BICD2, BIN2, BPI, BROX, BST1, BTN3A3, C1R, C2CD2L, C3, C4orf36, C9, CA13, CAMK1, CAMK2G, CAP1, CAPZB, CARD8, CASP1, CASS4, CASZ1, CBFA2T2, CCDC127, CCDC28A, CD14,
CD247, CD36, CD3D, CD4, CD40LG, CD5, CD55, CD63, CD7, CD84, CDC42SE1, CDKN1B, CEBPB, CEP135, CEP41, CEP57, CES1, CFB, CFH, CHKB, CHMP6, CHST12, CLCN3, CLDN5, CLEC1B,
CLINT1, CLTA, CLTB, CLU, CLYBL, CMIP, CMTM5, CNST, COPS7B, COTL1, COX7B, CPEB4, CPPED1, CPT1A, CREB1, CRIP1, CRLF3, CSPP1, CSRP1, CST7, CSTA, CTDSPL, CTSG, CTSS, CTSW,
CUL5, CUTC, CXCL12, CXCR4, CXXC1, CYFIP1, CYRIA, CYRIB, CYTH2, DAAM1, DAGLB, DAPP1, DBNL, DCTN1, DEF6, DFFB, DGKA, DGKQ, DGUOK, DHRS7, DIAPH1, DMAC2L, DMTN, DNAJB6, DNM1,
DNM1L, DOK2, DPYD, DUSP22, DYSF, ECM1, EFNB1, EFR3A, EHD1, EHD3, EIF4E3, ELANE, EMB, EMILIN1, EML3, ENDOD1, EPC1, ERLIN1, ESAM, ESYT2, ETFDH, EVI2B, EVI5, EVL, EXOC3L2,
EXOC3L4, EXOC4, EXOC5, EXOC7, EXOC8, F11R, F13A1, F2, F5, FAAP100, FAM107B, FAM177A1, FAM32A, FBXO11, FBXO45, FCHSD1, FCN1, FER, FERMT3, FES, FGA, FGB, FGD4, FGG, FGR,
FHL1, FHOD1, FLOT1, FN3K, FN3KRP, FRMD4B, FTL, FYN, GALM, GALNT4, GALT, GAS2L1, GBA2, GBP2, GBP5, GC, GDE1, GIMAP1, GIMAP4, GIMAP5, GIMAP7, GIMAP8, GIPC3, GLIPR2, GLYR1,
GMFG, GMPR, GNA13, GNA14, GNAI2, GNAQ, GNAZ, GNG11, GNLY, GNPDA2, GP1BA, GP5, GP6, GP9, GPD2, GPR108, GPRIN3, GPX1, GRAP2, GRB2, GRK5, GRK6, GSK3B, GTF2IRD1, GTPBP2,
GUCY1B1, GUSB, GZMA, GZMK, GZMM, HABP2, HAUS1, HAUS2, HBD, HCK, HDDC3, HDHD2, HEBP2, HIF1AN, HK1, HK3, HNMT, HOOK3, HP, HPSE, HPX, HRG, HRNR, HSDL1, HYI,
IDNK, IDUA, IGF2, IKBKB, IL16, IL1RAP, ILK, INF2, INPP5A, IQGAP2, IRAG1, IRAK4, ITGA2, ITGA2B, ITGA6, ITGAL, ITGAM, ITGB2, ITGB3, ITGB8, ITIH1, ITIH4, ITPR1, JAK2, JAK3,
JAM3, KALRN, KBTBD11, KDM6A, KIAA0513, KIAA0930, KIF13B, KNG1, KSR1, LAIR1, LAMA4, LARP6, LATS1, LCP2, LENG9, LEPROT, LGALS8, LGALSL, LHFPL2, LHPP, LIMS1, LIX1L, LMTK2, LNPK, LOXL3,
LRRC8D, LRRFIP2, LTBP1, LY6G6F, LYN, LYZ, LZIC, M6PR, MADD, MANF, MANSC1, MAP2K6, MAP3K1, MAP3K5, MAP4K2, MAP4K5, MAPK14, MAPKAPK2, MAPKAPK3, MAPRE2, MAZ, MDP1, MECP2, MEFV, MFSD1,
MGAT1, MGRN1, MIB1, MICAL1, MINK1, MMRN1, MNDA, MOB2, MOB3C, MPC1, MPIG6B, MPO, MRS2, MSN, MTIF3, MTM1, MTMR12, MTSS1, MYH9, MYL9, MYLK, MYO18A, MYO1F, NAAA, NADK,
NAIP, NAPA, NBEAL2, NCK2, NDEL1, NEXN, NFKBIB, NGLY1, NHEJ1, NID1, NID2, NIPSNAP3A, NIT1, NLRX1, NMNAT3, NMRK1, NMT2, NRGN, NUDT3, OXR1, PADI4, PANK2, PARVB, PCSK6, PCYOX1L,
PDE5A, PDGFC, PDIA5, PDRG1, PF4, PF4V1, PGM2, PHF12, PHF21A, PHKB, PHYKPL, PIGN, PIK3CB, PIK3CG, PIK3R6, PIP4K2A, PIP4K2B, PIP5K1C, PITPNM2, PKHD1L1, PLA2G12A, PLAT, PLCB2, PLEK, PLG,
PLXDC2, PLXNA2, PLXNA4, PNKD, PNMA2, POLI, POLL, POTEJ, PPIP5K2, PPM1A, PPM1L, PPOX, PPP1R14A, PPP1R3D, PPP2CA, PPP3CC, PRAM1, PRF1, PRKACB, PRKACG, PRKAR2B, PRKG1, PRNP, PROS1, PRTFDC1,
PSEN1, PSTPIP1, PSTPIP2, PTGS1, PTP4A2, PTPN12, PTPN18, PTPRA, PTPRC, PTPRJ, PXN, PYCARD, QSOX1, RAB11FIP3, RAB13, RAB27A, RAB27B, RAB32, RAB33A, RAB37, RAB38, RAB3C, RAB44, RAB6B, RALGPS2,
RAP1B, RAP1GAP2, RAP2A, RAPGEF2, RARRES2, RASA1, RASA2, RASA3, RASGRP2, RBM38, RBP7, RBX1, RDH11, RELA, RENBP, RERE, REST, RGCC, RGL2, RGS10, RGS6, RHEB, RHOC, RHPN2, RILPL2,
RIN3, RIPK1, RIT1, RNASE2, RNASEL, ROCK1, ROCK2, RP2, RPS6KA3, RPS6KA5, RRAGA, RSU1, RTN2, RYR1, S100A12, S100A8, S100A9, SACM1L, SAMHD1, SCARF1, SELL, SELP, SENP6, SENP7, SEPTIN5,
SEPTIN7, SERPINB8, SERPINE1, SERPINE2, SERPINF1, SERPINF2, SGSH, SH2D1A, SH3BGRL, SH3BGRL2, SH3BP5L, SIGLEC9, SIK2, SIRPA, SIRT3, SKAP1, SKAP2, SLC27A1, SLC27A4, SLC2A3, SLC44A1, SLC9A9, SLFN14, SLMAP, SNCA,
SNX13, SNX14, SNX18, SNX4, SP4, SPARC, SPAST, SPECC1, SPNS1, SPTB, SPTBN4, SRC, SREBF2, SRGN, SS18L1, STARD13, STK10, STK17B, STK24, STK38, STOM, STRN, STX11, STXBP2, STXBP5,
SULT1A1, SUN2, SUSD1, SYNE3, SYNJ1, SYTL1, SYTL4, TADA3, TAGLN3, TAOK1, TAPT1, TBC1D13, TBC1D15, TBC1D2, TBC1D24, TBX3, TBXAS1, TC2N, TECPR1, TF, TFPI, TGFB1, TGFB1I1, THBS1, TIMP1,
TK2, TLN1, TLR2, TMBIM1, TMEM40, TMOD3, TMT1A, TMX4, TNRC18, TNRC6C, TOM1, TOR4A, TPCN1, TPK1, TPM1, TPM2, TPM4, TRAF3IP3, TRAF6, TRAPPC10, TRAPPC9, TREML1, TRERF1, TRIM58, TRPT1,
TSC22D3, TSC22D4, TSNAX, TSPAN14, TSPAN15, TSPAN9, TTC21B, TTC39B, TTC7B, TTR, TUBA8, TUBB1, TWF2, TXNIP, TYMP, TYROBP, UBA7, UBAP1, UBASH3B, UBE2D3, UBE2F, UBE2O, UBXN2B, UCK1, UNC13D,
UNK, UROS, USP40, UTP23, VAMP7, VASP, VAV1, VAV3, VCAN, VCL, VNN2, VPS13A, VPS18, VPS28, VTN, VWA5A, VWF, WBP2, WDFY2, WDR37, WDR44, XDH, YOD1, YWHAH, ZAP70,
ZBTB2, ZNF22, ZYX

Gene set: Hematopoietic PBMC BTO:0001008 879101114 replicate02-1
